RIMCAZOLE
Homo sapiens, Probes & Drugs

Targets (24):
- TSHR (thyroid stimulating hormone receptor): biochemical pActivity 4.4
- CYP3A4 (cytochrome P450 family 3 subfamily A member 4): biochemical pActivity 5.1
- HTR2C (5-hydroxytryptamine receptor 2C): biochemical pActivity 5.61
- SLC6A4 (solute carrier family 6 member 4): biochemical pActivity 5.77
- HTR2B (5-hydroxytryptamine receptor 2B): biochemical pActivity 5.61
- TP53 (tumor protein p53): biochemical pActivity 4.6
- SCARB1 (scavenger receptor class B member 1): cellular pActivity 5.92
- CYP2C9 (cytochrome P450 family 2 subfamily C member 9): biochemical pActivity 4.9
- ALDH1A1 (aldehyde dehydrogenase 1 family member A1): biochemical pActivity 4.4
- SIGMAR1 (sigma receptor chaperone 1): antagonist; biochemical pActivity 6.1
- KDM4E (lysine demethylase 4E): biochemical pActivity 4.4
- LEF: biochemical pActivity 4.5
- MEN1 (menin 1): biochemical pActivity 4.8
- CYP2C19 (cytochrome P450 family 2 subfamily C member 19): biochemical pActivity 5.5
- HTT (huntingtin): biochemical pActivity 4.45
- ALOX15 (arachidonate 15-lipoxygenase): biochemical pActivity 4.7
- MAPK1 (mitogen-activated protein kinase 1): biochemical pActivity 4.4
- SLC6A3 (solute carrier family 6 member 3): biochemical pActivity 6.85
- RORC (RAR related orphan receptor C): biochemical pActivity 4.5
- CYP1A2 (cytochrome P450 family 1 subfamily A member 2): biochemical pActivity 6.1
- HTR2A (5-hydroxytryptamine receptor 2A): biochemical pActivity 5.61
- SLC6A2 (solute carrier family 6 member 2): biochemical pActivity 5.67
- CYP2D6 (cytochrome P450 family 2 subfamily D member 6 (gene/pseudogene)): biochemical pActivity 4.8
- KMT2A (lysine methyltransferase 2A): biochemical pActivity 4.8
